Disease: Paresis
Species: Homo sapiens
Database: Rat Genome Database disease ontology annotations
Description: A general term referring to a mild to moderate degree of muscular weakness, occasionally used as a synonym for PARALYSIS (severe or complete loss of motor function). In the older literature, paresis often referred specifically to paretic neurosyphilis (see NEUROSYPHILIS). 'General paresis' and 'general paralysis' may still carry that connotation. Bilateral lower extremity paresis is referred to as PARAPARESIS.
Identifier: DOID:9002079
Synonyms: Brachial Paresis; Crural Paresis; Hemiparesis; Lower Extremity Paresis; Monoparesis; Muscle Paresis
Parent terms: is a Neurologic Manifestations
Child terms with annotated genes: Paraparesis (48)
Evidence codes: EXP inferred from experiment; IAGP association of genotype and phenotype

Genes annotated directly (18):
- ABCA4 (ATP binding cassette subfamily A member 4): IAGP from ClinVar PMID:11017087
- ALDH7A1 (aldehyde dehydrogenase 7 family member A1): IAGP from ClinVar PMID:25741868
- ASPM (assembly factor for spindle microtubules): IAGP from ClinVar PMID:19028728
- ATP1A2 (ATPase Na+/K+ transporting subunit alpha 2): IAGP from ClinVar PMID:16088919
- ATP1A3 (ATPase Na+/K+ transporting subunit alpha 3): IAGP from ClinVar PMID:15260953
- BCHE (butyrylcholinesterase): EXP from CTD PMID:2249680
- CAD (carbamoyl-phosphate synthetase 2, aspartate transcarbamylase, and dihydroorotase): IAGP from ClinVar PMID:25741868
- CSF1R (colony stimulating factor 1 receptor): IAGP from ClinVar PMID:24120500
- CUL4B (cullin 4B): IAGP from ClinVar PMID:25741868
- FOXP1 (forkhead box P1): IAGP from ClinVar PMID:25741868
- GNAS (GNAS complex locus): IAGP from ClinVar PMID:25741868
- IARS2 (isoleucyl-tRNA synthetase 2, mitochondrial): IAGP from ClinVar PMID:25741868
- NOTCH3 (notch receptor 3): IAGP from ClinVar PMID:22639698
- PCDH19 (protocadherin 19): IAGP from ClinVar PMID:25741868
- PLAT (plasminogen activator, tissue type): EXP from CTD PMID:12690208
- RYR3 (ryanodine receptor 3): IAGP from ClinVar PMID:10664581
- SPOP (speckle type BTB/POZ protein): IAGP from ClinVar PMID:25741868
- TRMU (tRNA mitochondrial 2-thiouridylase): IAGP from ClinVar PMID:19732863

Genes annotated directly: IAGP from ClinVar (4):
- ALG13 (ALG13 UDP-N-acetylglucosaminyltransferase subunit)
- IMMT (inner membrane mitochondrial protein)
- UBE2A (ubiquitin conjugating enzyme E2 A)
- UNC13A (unc-13 homolog A)

Further genes annotated to more specific terms (47):
- ADGRB2 (adhesion G protein-coupled receptor B2)
- AGRN (agrin)
- ARSA (arylsulfatase A)
- BTD (biotinidase)
- C3 (complement C3)
- CACNA1A (calcium voltage-gated channel subunit alpha1 A)
- CTLA4 (cytotoxic T-lymphocyte associated protein 4)
- CTNNB1 (catenin beta 1)
- CXCL8 (C-X-C motif chemokine ligand 8)
- CYB5R3 (cytochrome b5 reductase 3)
- DARS1 (aspartyl-tRNA synthetase 1)
- DARS2 (aspartyl-tRNA synthetase 2, mitochondrial)
- DNM1L (dynamin 1L)
- DNMT1 (DNA methyltransferase 1)
- FA2H (fatty acid 2-hydroxylase)
- FAR1 (fatty acyl-CoA reductase 1)
- FOXP3 (forkhead box P3)
- GALC (galactosylceramidase)
- GJB4 (gap junction protein beta 4)
- GJC2 (gap junction protein gamma 2)
- GNB2 (G protein subunit beta 2)
- HERC2 (HECT and RLD domain containing E3 ubiquitin protein ligase 2)
- HLA-DQB1 (major histocompatibility complex, class II, DQ beta 1)
- HMOX1 (heme oxygenase 1)
- HNRNPA1 (heterogeneous nuclear ribonucleoprotein A1)
- HTRA1 (HtrA serine peptidase 1)
- IFNL1 (interferon lambda 1)
- IL21 (interleukin 21)
- IL27 (interleukin 27)
- KIF1A (kinesin family member 1A)
- KLRK1 (killer cell lectin like receptor K1)
- MMP2 (matrix metallopeptidase 2)
- MT-TE (mitochondrially encoded tRNA glutamic acid)
- NFKB1 (nuclear factor kappa B subunit 1)
- PLCG2 (phospholipase C gamma 2)
- PSEN1 (presenilin 1)
- PTPRZ1 (protein tyrosine phosphatase receptor type Z1)
- RINT1 (RAD50 interactor 1)
- SLC2A1 (solute carrier family 2 member 1)
- SLC5A2 (solute carrier family 5 member 2)
- SPAST (spastin)
- SPG11 (SPG11 vesicle trafficking associated, spatacsin)
- SPG7 (SPG7 matrix AAA peptidase subunit, paraplegin)
- TECPR2 (tectonin beta-propeller repeat containing 2)
- TH (tyrosine hydroxylase)
- TNFRSF18 (TNF receptor superfamily member 18)
- ZEB1 (zinc finger E-box binding homeobox 1)
